Gene list: schwann cell microvillus
Species: Homo sapiens
Database: Harmonizome dataset COMPARTMENTS Text-mining Protein Localization Evidence Scores
Description: Small finger-like extension of a Schwann cell that contacts the nodal membrane. (Gene Ontology, GO_0097454)
Set type: cellular component
Association: protein-cellular component associations from automated text-mining of biomedical literature
Measurement: association by text-mining

Genes (15):
GLDN DACT2 NFASC NRCAM PRX SDC3 DAG1 BMP1 LAMA2 LAMB2 EDA FURIN RDX MSN MARCHF7
